Organism: Xenopus laevis
Source: Alliance of Genome Resources disease annotations
Further genes annotated only to more specific terms: 396
Evidence codes: IEA electronic annotation

Associated genes (22):
- acaca.L (acetyl-CoA carboxylase alpha L homeolog): implicated via orthology, IEA based on ACACA (Hsa)
- acaca.S (acetyl-CoA carboxylase alpha S homeolog): implicated via orthology, IEA based on ACACA (Hsa)
- acat2.L (acetyl-CoA acetyltransferase 2 L homeolog): implicated via orthology, IEA based on ACAT2 (Hsa)
- acat2.S (acetyl-CoA acetyltransferase 2 S homeolog): implicated via orthology, IEA based on ACAT2 (Hsa)
- cpt2.L (carnitine palmitoyltransferase 2 L homeolog): implicated via orthology, IEA based on CPT2 (Hsa)
- cpt2.S (carnitine palmitoyltransferase 2 S homeolog): implicated via orthology, IEA based on CPT2 (Hsa)
- dhcr24.L (24-dehydrocholesterol reductase L homeolog): implicated via orthology, IEA based on DHCR24 (Hsa)
- dhcr24.S (24-dehydrocholesterol reductase S homeolog): implicated via orthology, IEA based on DHCR24 (Hsa)
- gpd1.L (glycerol-3-phosphate dehydrogenase 1 L homeolog): implicated via orthology, IEA based on GPD1 (Hsa)
- gpd1.S (glycerol-3-phosphate dehydrogenase 1 S homeolog): implicated via orthology, IEA based on GPD1 (Hsa)
- lep.L (leptin L homeolog): marker via orthology, IEA based on LEP (Hsa)
- lep.S (leptin S homeolog): marker via orthology, IEA based on LEP (Hsa)
- mvk.L (mevalonate kinase L homeolog): implicated via orthology, IEA based on MVK (Hsa)
- nadk2.L (NAD kinase 2, mitochondrial L homeolog): implicated via orthology, IEA based on NADK2 (Hsa)
- nadk2.S (NAD kinase 2, mitochondrial S homeolog): implicated via orthology, IEA based on NADK2 (Hsa)
- nadsyn1.L (NAD synthetase 1 L homeolog): implicated via orthology, IEA based on NADSYN1 (Hsa)
- npy5r.L (neuropeptide Y receptor Y5 L homeolog): implicated via orthology, IEA based on NPY5R (Hsa)
- npy5r.S (neuropeptide Y receptor Y5 S homeolog): implicated via orthology, IEA based on NPY5R (Hsa)
- ppara.L (peroxisome proliferator activated receptor alpha L homeolog): implicated via orthology, IEA based on PPARA (Hsa)
- ppara.S (peroxisome proliferator activated receptor alpha S homeolog): implicated via orthology, IEA based on PPARA (Hsa)
- rbp4.L (retinol binding protein 4 L homeolog): marker via orthology, IEA based on RBP4 (Hsa)
- rbp4.S (retinol binding protein 4 S homeolog): marker via orthology, IEA based on RBP4 (Hsa)

Disease: lipid metabolism disorder
An inherited metabolic disorder that involves the creation and degradation of lipids.
Identifier: DOID:3146
Synonyms: fatty acid metabolism disorder; lipid metabolism disorders; lipid metabolism, inborn error; lipid metabolism, inborn errors
Parent terms: is a disease of metabolism; is a inherited metabolic disorder
Child terms with annotated genes: Barth syndrome (1); peroxisomal acyl-CoA oxidase deficiency (2); carnitine palmitoyltransferase II deficiency (2); alpha-methylacyl-CoA racemase deficiency (1); syndromic X-linked intellectual disability type 10 (2); long chain 3-hydroxyacyl-CoA dehydrogenase deficiency (2); mitochondrial short-chain enoyl-CoA hydratase 1 deficiency (1); desmosterolosis (2); medium chain acyl-CoA dehydrogenase deficiency (2); short chain acyl-CoA dehydrogenase deficiency (1); multiple congenital anomalies-hypotonia-seizures syndrome (5); rhizomelic chondrodysplasia punctate type 4 (2); mitochondrial trifunctional protein deficiency (4); carnitine-acylcarnitine translocase deficiency (2); CK syndrome (2); Refsum disease (4); familial hyperlipidemia (124); hypolipoproteinemia (17); Smith-Lemli-Opitz syndrome (2); steroid inherited metabolic disorder (36); lipomatosis (8); lipodystrophy (35); Dyslipidemias (133); Apolipoprotein E, Deficiency or Defect of (2); Glycosylphosphatidylinositol Deficiency (12); lipid storage disease (183)
